salivary gland morphogenesis (GO:0007435)
Drosophila melanogaster, FlyEnrichr library GO Biological Process GeneRIF Predicted zscore

Set type: genes predicted for the term from their co-expression with genes already linked to it

Genes (45):
- AGO1 (Argonaute-1)
- AP-1gamma (Adaptor Protein complex 1, gamma subunit)
- brat (brain tumor)
- cg (combgap)
- chif (chiffon)
- chm (chameau)
- Crtc (CREB-regulated transcription coactivator)
- CTCF (CTCF)
- da (daughterless)
- DCP2 (Decapping protein 2)
- dia (diaphanous)
- Delta (delta)
- dx (deltex)
- E(bx) (Enhancer of bithorax)
- east (enhanced adult sensory threshold)
- exex (extra-extra)
- Fak (Focal adhesion kinase)
- fs(1)h (female sterile (1) homeotic)
- fz (frizzled)
- Gug (Grunge)
- H (Hairless)
- hang (hangover)
- jing (jing)
- jub (Ajuba LIM protein)
- mahe (maheshvara)
- mnb (minibrain)
- Mrtf (Myocardin-related transcription factor)
- numb (numb)
- Nup153 (Nucleoporin 153kD)
- pcs (parcas)
- Pld (Phospholipase D)
- pzg (putzig)
- Rok (Rho kinase)
- S (Star)
- Set8 (SET domain containing 8)
- shg (shotgun)
- Sirt1 (Sirtuin 1)
- skd (skuld)
- slpr (slipper)
- stx (stuxnet)
- Trpml (Transient receptor potential cation channel, mucolipin)
- ttk (tramtrack)
- wde (windei)
- wts (warts)
- zld (zelda)
